# TET3 (tet methylcytosine dioxygenase 3)

Organism: Homo sapiens
Source: ChEA3 tissue library, urinary
Content: genes co-expressed with the factor in samples of this tissue

Co-expressed genes (300):
INPP4A, EP300, PUM2, TANC2, ARHGAP32, USP34, ADNP, NCOA2, MAML3, TRERF1, USF3, PIK3C2B, ETV3, PSME4, TRAK1, ARID2, NECTIN4, PRDM2, TET2, SOS1, IKZF2, NF1, SGPL1, AGO4, KMT2C,
BRAF, ZNF436, SERINC5, TBX3, SIDT1, GSK3B, ARFGEF3, POGK, EP400, REL, PPARG, ZNF440, RREB1, SP1, PCGF3, DDI2, KMT2D, KLF3, ASH1L, UBR5, RALGAPB, LIMD1, RFX7, GTF2I, SRCIN1,
CREBBP, KDM5B, ATP8B1, ARID1B, IQANK1, TOP2B, FRYL, TMEM154, ANKMY1, PGAP1, FER1L4, SETD2, GRHL2, EMP2, JMJD7-PLA2G4B, ATAD2B, SATB1, ELK4, CDK13, ADAD1P2, PHF12, RAPGEFL1, TULP4, ARHGEF11, KDM3A,
EHF, ZDHHC20, RC3H1, ZMYM2, CCSER1, USP31, ZNF586, NRBF2P5, LCOR, NCOA6, SMG1, MARCKSL1P1, ZNF354B, ARAP2, BIRC6, SETD5, NPEPPS, BRWD3, DTX4, YLPM1, ARFGEF1, ITSN2, KANSL1, NCOA3, RP11-188C12.2,
RABGAP1L, RP11-274B21.1, RP11-22C11.1, PAN3, CDK12, USP6NL, TRRAP, ZNF737, ZNF107, AGO2, HECA, VPS13D, CHD6, EVPL, ZNF66, LRBA, CYP4F12, VPS13B, ARID1A, RELCH, NFYA, PBRM1, PSMD10P1, NIPBL, RP11-556O9.4,
BPTF, MYCL, AHR, TNRC6B, ZNF808, RALGAPA2, ZNF439, MAST4, PDS5A, UBR4, CDC42EP3P1, RAB11FIP1P1, DLG5, TAF1, SYNRG, MTMR3, SLX4IP, ATP11B, ZBTB7C, BLTP1, DGKA, POLR2J2, POF1B, ETV6, PCF11,
CHD2, ZBED6, ZKSCAN1, INO80D, SPG11, DUX4L50, ZNF552, BNIP3P39, ZNF551, PRDM10, KHNYN, TAOK1, ZNF217, CD96, U51561.1, GSDMB, RP11-507K12.1, ATF7IP, CFAP44, AP004289.2, SPRED2, ZNF736, ACSM6, RP11-1023L17.1, DENND2D,
ASXL2, ZNF528, BNIP3P40, USP3, SLC35E2A, MED12, REV1, ZNF638, BMP3, ESRP1, ZFP62, KAT6A, PTK6, FBXO41, PRR14L, ZNF600, ERBB3, PRRC2C, DUOX1, HELZ, RPL9P30, SMG1P1, OMG, AC007790.4, ATP7A,
LARP4B, SCAF11, ZNF292, MROH1, DHRS2, PHLPP1, ZXDC, VCPIP1, ZNF321P, MBTD1, RNF113B, PLEKHG6, FAM117B, DUOXA1, NPAS2, RP1-168P16.3, CICP14, CNOT1, KLF5, CEP192, RP11-255H23.2, STXBP5, TNKS2, SPICE1, RASSF5,
POU2F1, HEATR5B, ACOXL, ZNF562, GRHL3, NUFIP2, AC003989.4, KMT2A, RP11-631M21.7, SCGB2B3P, BICDL2, HTT, ZNF592, SAMD12, SZT2, FOSL2, MARF1, FARP2, NOTCH3, MCTP2, MSL1, FOXA1, CTNND1, PBX1, ADAM10,
CLOCK, MTF1, WSCD2, AP000769.1, BNIP3P10, RP11-56B16.1, ZZEF1, LYPD6, LARGE1, STX6, ZNF799, WDR74, NFAT5, GPD2, DENND4C, SEMA5A, SPATA31G1, ZNF75BP, TC2N, ATOSA, ZNF611, SMG1P4, CRIPTOP5, SLC38A1, ACOX1,
HUWE1, RP11-812I20.2, AAK1, ZNF160, RP11-8L18.3, KMT2E, HERC1, ZNF652, ITPRIPL2, SMG1P3, UBN2, PLEKHG1, ZNF561, TMEM184A, DAPK1, SPDYE16, ZNF525, CNOT6L, LONP2, CHD3, GS1-124K5.2, CRAMP1, FNTA, RCOR1, SIN3A
